ARNT (aryl hydrocarbon receptor nuclear translocator)
Homo sapiens, ChEA3 tissue library, pancreas

Content: genes co-expressed with the factor in samples of this tissue

Co-expressed genes (300):
USP32, ASXL2, RNF20, RBL2, CREB1, CASC3, BICRAL, XPO7, PUM2, FAM117B, RABGAP1, PPP1R21, RAB8B, DCAF12, EPS15, LRCH1, NR2C2, ARMH3, STRN, WDR48, TASOR, CILK1, ZMYM4, RP11-438J1.1, ZNF512,
DDI2, GIT2, TBC1D5, AGO4, MAPK1, BTRC, SOS1, DCAF1, PAPOLG, RABEP1, TENT5C, MSN, KDM1B, TXNDC16, ARHGEF3, UBE4B, TRAPPC11, ELK4, NBR1, NCOA3, GTF2A1, PUM1, BCL2, RHBDD1, WNK1,
KDM7A, ZFP90, ANKRD13A, PIGCP1, EIF4EBP2, TOP2B, VWA8, CNOT1, CYRIA, CYFIP2, MTMR12, SEC24B, UBXN7, CSTF2T, KAT6A, DCAF6, STAU2, SIN3A, FAM120B, LONRF1, RAG1, RASGRP1, ANKFY1, TUT7, GPBP1L1,
CTR9, GID4, PIK3CA, PIGN, IRF2, IPO8, ATP7A, KCTD20, PHKB, EIF4E3, PRUNE1, ARFGEF1, ABI1, CNOT6L, GOLGA1, L3MBTL3, PHF8, TRMT1L, ZNF318, SMAP2, ZBTB44, TRPA1, NCOA4, ETV3, HEATR5B,
ZFP1, VAV3, RC3H2, GABPA, TAB3, TTLL11, SLC2A3P1, FCHO2, NFYA, RNF111, SP1, OXSR1, UBP1, ZMAT2, ZNF41, ZNF45, BCL6B, MPP7, CTCF, ATF2, EXOC4, PRKCQ, AKAP10, TAF1, STX7,
RAB6A, ELF1, ZNF81, ADPRH, ST6GAL1, EIF4G3, TMEM131L, EXOC6B, FAM13B, TFCP2, HIF1AN, SMARCA5, NFATC3, PRKD3, RP11-717K11.2, PPP1R16B, STX6, SHOC2, AC084219.2, TBL1X, SACM1L, PRPF8, EYA3, AFF1, NCOA1,
PCMTD1, LRRC37A16P, ZNF510, FYN, TAB2, CEPT1, RP11-798K23.5, NIN, AC013264.1, FOXN3, RAB2B, GIGYF2, GNA13, MED1, MAPK14, KAT2B, BMP2K, WWP1, MGAT5, RALGAPB, CTTNBP2NL, RALGAPA2, MSL2, EPB41, AKT3,
FBXO38, TBCEL, PDS5A, ZCCHC2, OSBP, CEP120, KLHL8, SAP30L, CYBB, WDR47, CLINT1, HEATR6, MTM1, HECA, RIC8B, PDCD4, TMEM170B, DNAJC16, FYCO1, RPS6KC1, ATP2B4, AP1G1, AHCYL1, FAM114A2, DOCK10,
MED14, AC011330.5, C2CD5, RIPK1, ATRN, ADAR, TMEM273, MIMS2, ZNF343, ZNF852, KDM3B, DYNC1LI2, GAB1, HADHA, IQGAP1, ZEB1, ZFP3, TLR1, PLA2G4A, MYCT1, WDR82, USO1, CCR1, CRKL, VPS41,
PPP4R3B, GIMAP6, MKRN1, ARHGEF6, NSFP1, UBR2, LPIN2, NDRG3, PPP3CB, KLF12, LRBA, CDYL2, WDR44, GRK3, USP9X, PRKG1, EXOC2, CWC22, MED13L, CDK19, FPR3, ZBTB38, DENND11, RASSF5, EIF2AK1,
IGIP, C1orf115, SMCHD1, MED23, OR2C3, RP11-453E17.3, LRRK2, LYN, TCP11L2, ENOX2, GUCY1B1, LDB2, AKAP11, SLC25A30, OSBPL8, ZNF354C, SPOPL, FLT3, ETS1, HIPK1, HNRNPH3, JCAD, ATF7, WASHC4, NEK4,
EFL1, ZSWIM6, CD300LB, RASSF2, EMSY, RAB5B, ERG, RAPGEF6, RPL23AP42, YPEL2, APBB1IP, MXI1, SIGLEC7, RAB6B, PPP3R1, ERMAP, PTPRA, CYTIP, ITGA4, TEX2, VAPB, ULK2, TRAK2, MBD2, GIMAP8
